STOX2 (Homo sapiens): relations recorded in curated interaction databases

STOX2 interacts with CSNK1D (IntAct/BioGRID) [PMID 32707033]; CSNK1E (IntAct/BioGRID) [PMID 23455922, 26496610]; DCAF8 (BioGRID) [PMID 33961781]; DNAL4 (BioGRID) [PMID 33961781]; DYNLL1 (BioGRID) [PMID 33961781, 35271311]; MCC (BioGRID) [PMID 33961781]; NXF2 (IntAct/BioGRID) [PMID 28514442, 33961781]; NXF2B (IntAct/BioGRID) [PMID 28514442, 33961781]; RNF43 (BioGRID) [PMID 34702444]; SFN (IntAct/BioGRID) [PMID 36931259]; VIRMA (BioGRID) [PMID 29507755]; YWHAB (IntAct/BioGRID) [PMID 36931259]; YWHAE (IntAct/BioGRID) [PMID 36931259]; YWHAG (IntAct/BioGRID) [PMID 28514442, 33961781, 36931259]; YWHAH (IntAct/BioGRID) [PMID 36931259]; YWHAQ (IntAct/BioGRID) [PMID 36931259]; YWHAZ (IntAct/BioGRID) [PMID 36931259].